# microgametogenesis (GO:0055046)

Organism: Arabidopsis thaliana
Source: miEAA, GO Annotations indirect mature

microRNAs (1):
- ath-miR169a-5p
